Organism: Rattus norvegicus
Source: Gene Ontology annotations
Aspect: biological process
Evidence codes: IEA electronic annotation; ISO sequence orthology

Genes annotated directly (6):
- Adtrp (androgen-dependent TFPI-regulating protein): involved in, IEA; ISO
- Akt1 (AKT serine/threonine kinase 1): involved in, ISO
- Ass1 (argininosuccinate synthase 1): involved in, IEA; ISO
- Mia3 (MIA SH3 domain ER export factor 3): involved in, ISO
- Ppara (peroxisome proliferator activated receptor alpha): involved in, IEA; ISO
- Wnk1 (WNK lysine deficient protein kinase 1): involved in, ISO

Further genes annotated to more specific terms (160):
Adora2a, Anxa1, Arg1, Arg2, Ascl2, Bcl6, Bmp4, Btla, Btn2a2, Casp3, Cbfb, Cbl, Cblb, Ccl21, Ccl25, Ccl28, Cd24, Cd274, Cd276, Cd300a, Cd44, Cd69, Cd74, Cdkn2a, Ceacam1,
Cebpb, Clec4g, Crtam, Csk, Ctla4, Ctsg, Cxcl12, Dapl1, Dlg1, Dlg5, Dtx1, Dusp22, Dusp3, Erbb2, Fgl1, Fgl2, Foxj1, Foxp3, Fyn, Gimap5, Gli3, Glmn, Gnrh1, Gpnmb, Havcr2,
Hfe, Hlx, Hmgb1, Hspb1, Ido1, Ifnb1, Ifnl1, Ihh, Il2, Il20rb, Il2ra, Il4, Il4i1, Il4r, Ildr2, Irf1, Itch, Jak3, Klf4, Kng2, Lag3, Laptm5, Lax1, Lgals1, Lgals3,
Lgals5, Lgals9, Lilrb4, Loxl3, Lrrc32, Mad1l1, Marchf7, Mdk, Mir125a, Mir141, Mir146a, Mir181c, Mir21, Mir221, Mir222, Mir27a, Mir30b, Mir31, Mirlet7g, Ndfip1, Nfkbid, Nrarp, Pag1, Pawr, Pdcd1,
Pdcd1lg2, Pde5a, Peli1, Pf4, Pla2g2a, Pla2g2d, Pla2g2f, Pla2g5, Prdx2, Prkar1a, Prnp, Ptpn11, Ptpn2, Ptpn22, Ptpn6, Rag2, Rc3h1, Rc3h2, Ripor2, RT1-A2, RT1-Ba, RT1-Bb, RT1-Db1, RT1-M3-1, Runx1,
Runx3, Scgb1a1, Scrib, Sdc4, Sell, Sftpd, Shh, Skint2, Slc4a2, Smad7, Socs1, Socs5, Socs6, Spn, Stat5a, Tarm1, Tbx21, Tgfb1, Tigit, Tmem131l, Tnfaip8l2, Tnfrsf14, Tnfrsf21, Tnfsf18, Tnfsf4,
Twsg1, Ufl1, Vsig4, Vsir, Vtcn1, Xcl1, Zbtb7b, Zc3h12a, Zc3h12d, Zc3h8

GO term: negative regulation of leukocyte cell-cell adhesion
Any process that stops, prevents or reduces the frequency, rate or extent of leukocyte cell-cell adhesion.
Identifier: GO:1903038
Synonyms: down regulation of leukocyte adhesion; down regulation of leukocyte cell adhesion; down regulation of leukocyte cell-cell adhesion; down-regulation of leukocyte adhesion; down-regulation of leukocyte cell adhesion; down-regulation of leukocyte cell-cell adhesion
Parent terms: is a negative regulation of cell-cell adhesion; is a regulation of leukocyte cell-cell adhesion
Regulates: negatively regulates leukocyte cell-cell adhesion
Child terms with annotated genes: negative regulation of T cell activation (147); negative regulation of leukocyte adhesion to vascular endothelial cell (13)
